Relations of Homo sapiens NTN5 in curated interaction databases, through Pathway Commons

NTN5 interacts with ADGRV1 (BioGRID) [PMID 33961781]; AMER1 (BioGRID) [PMID 33961781]; APC (BioGRID) [PMID 33961781]; ERBIN (BioGRID) [PMID 33961781]; FBLN5 (BioGRID) [PMID 33961781]; FBN1 (BioGRID) [PMID 33961781]; FBN2 (BioGRID) [PMID 33961781]; FRAS1 (BioGRID) [PMID 33961781]; JAG2 (BioGRID) [PMID 33961781]; LDLR (BioGRID) [PMID 33961781]; LGR4 (BioGRID) [PMID 33961781]; LRP1B (BioGRID) [PMID 33961781]; LRP2 (BioGRID) [PMID 33961781]; LRP4 (BioGRID) [PMID 33961781]; LTBP1 (BioGRID) [PMID 33961781]; LTBP4 (BioGRID) [PMID 33961781]; MTMR4 (BioGRID) [PMID 33961781]; NOTCH1 (BioGRID) [PMID 33961781]; NOTCH2 (BioGRID) [PMID 33961781]; NOTCH3 (BioGRID) [PMID 33961781]; SORL1 (BioGRID) [PMID 33961781]; VWDE (BioGRID) [PMID 33961781].